GO term: spliceosomal complex assembly
Species: Saccharomyces cerevisiae S288C
Database: Gene Ontology annotations
Description: The aggregation, arrangement and bonding together of a spliceosomal complex, a ribonucleoprotein apparatus that catalyzes nuclear mRNA splicing via transesterification reactions.
Identifier: GO:0000245
Parent terms: is a protein-RNA complex assembly; part of mRNA splicing, via spliceosome
Child terms with annotated genes: mRNA branch site recognition (4); cis assembly of pre-catalytic spliceosome (1); mRNA splice site recognition (27); U2-type prespliceosome assembly (24)
Aspect: biological process
Evidence codes: IBA biological aspect of ancestor; IDA direct assay; IEA electronic annotation; IMP mutant phenotype; IPI physical interaction; NAS non-traceable author statement

Genes annotated directly (29):
- SMD1 (mRNA splicing protein SMD1): involved in, NAS PMID:11720284
- SNR7-S (ncRNA): involved in, IDA PMID:24231520
- PRP11 (spliceosome assembly protein PRP11): involved in, IDA PMID:8969185
- YSF3 (U2 snRNP complex subunit YSF3): involved in, IMP PMID:16314500
- SMD2 (mRNA splicing protein SMD2): involved in, NAS PMID:11720284
- SAD1 (mRNA splicing protein SAD1): involved in, IDA PMID:24681967; IEA; IBA
- EXO84 (exocyst subunit EXO84): involved in, IMP PMID:11425851; IPI with SNP1 PMID:11425851
- SMX2 (mRNA splicing protein SMX2): involved in, NAS PMID:11720284
- BRR1 (Brr1p): involved in, IMP PMID:8861964
- PRP4 (U4/U6-U5 snRNP complex subunit PRP4): involved in, NAS PMID:11720284
- SMD3 (mRNA splicing protein SMD3): involved in, NAS PMID:11720284
- MSL5 (mRNA splicing protein MSL5): involved in, NAS PMID:18375978
- HSH155 (U2 snRNP complex subunit HSH155): involved in, IPI with CUS1 PMID:10688664; IEA; IBA
- SWT21 (Swt21p): involved in, IMP PMID:40564906
- PRP24 (U6 snRNP complex subunit PRP24): involved in, IMP PMID:10022888
- PRP3 (U4/U6-U5 snRNP complex subunit PRP3): involved in, NAS PMID:11720284
- CLF1 (Clf1p): involved in, IBA
- SPT5 (transcription elongation factor SPT5): involved in, IDA PMID:31289129
- SMB1 (mRNA splicing protein SMB1): involved in, NAS PMID:11720284
- SMX3 (mRNA splicing protein SMX3): involved in, NAS PMID:11720284
- SKY1 (serine/threonine protein kinase SKY1): involved in, IBA
- CUS1 (U2 snRNP complex subunit CUS1): involved in, IDA PMID:8566755
- IST3 (U2 snRNP complex subunit IST3): involved in, IMP PMID:11287609
- SME1 (mRNA splicing protein SME1): involved in, NAS PMID:11720284
- RDS3 (U2 snRNP complex subunit RDS3): involved in, IDA PMID:14517302; IMP PMID:14517302
- RSE1 (U2 snRNP complex subunit RSE1): involved in, IDA PMID:10369685
- SNR7-L (ncRNA): involved in, IDA PMID:24231520
- SNU13 (RNA binding protein SNU13): involved in, NAS PMID:11720284
- MUD2 (Mud2p): involved in, NAS PMID:18375978; IBA

Complexes and other annotated entities (2):
- U4 small nuclear ribonucleoprotein complex: involved in, NAS PMID:11720284
- BBP-MUD2 branchpoint-binding complex: involved in, NAS PMID:18375978

Further genes annotated to more specific terms (26):
BUD13, CDC40, CUS2, HSH49, ISY1, LEA1, LSR1, LUC7, MSL1, MUD1, NAM8, PML1, PRP21, PRP28, PRP39, PRP40, PRP42, PRP5, PRP8, PRP9, SNP1, SNR19, SNU56, SNU71, SUB2,
YHC1
